Organism: Homo sapiens
Source: Harmonizome dataset DisGeNET Gene-Disease Associations
Set type: disease
Association: gene-disease associations curated from genetic association studies
Measurement: genetic association by data aggregation from genome-wide association and other genetic association studies

Genes (9):
- MYL9 (myosin light chain 9)
- BHLHE23 (basic helix-loop-helix family member e23)
- B2M (beta-2-microglobulin)
- LMOD1 (leiomodin 1)
- ACTB (actin beta)
- CHRM3 (cholinergic receptor muscarinic 3)
- MYH11 (myosin heavy chain 11)
- MYLK (myosin light chain kinase)
- ACTG2 (actin gamma 2, smooth muscle)

Gene set: Megacystis Microcolon Intestinal Hypoperistalsis Syndrome
Link: https://www.disgenet.org/browser/0/1/0/C1608393
